normal positive regulation of protein kinase activity
Schizosaccharomyces pombe, PomBase single-locus phenotype annotations

A regulation phenotype observed in the vegetative growth phase of the life cycle in which positive regulation of a protein kinase activity is normal (i.e. indistinguishable from wild type).

Identifier: FYPO:0004921
Synonyms: normal positive regulation of protein kinase activity during vegetative growth
Parent terms: is a normal regulation of catalytic activity

Genes whose perturbation gives this phenotype (4):
- cdc23 (MCM-associated protein Mcm10): cdc23-ND1 (partial_amino_acid_deletion, Not assayed or wild type, Enzyme assay data) PMID:12604790; cdc23-CD1 (partial_amino_acid_deletion, Not assayed or wild type, Enzyme assay data) PMID:12604790; cdc23-D9 (partial_amino_acid_deletion, Not assayed or wild type, Enzyme assay data) PMID:12604790; 1 more
- cdc42 (Rho family GTPase Cdc42): cdc42-G12V (amino_acid_mutation, Not assayed or wild type, Western blot assay) PMID:9660818
- dfp1 (Hsk1-Dfp1 kinase complex regulatory subunit Dfp1): him1-Del11 (partial_amino_acid_deletion, Not assayed or wild type, Enzyme assay data) PMID:11402029; him1-delta177-222 (partial_amino_acid_deletion, Not assayed or wild type, Enzyme assay data) PMID:11402029; him1-delta154-222 (partial_amino_acid_deletion, Not assayed or wild type, Enzyme assay data) PMID:11402029; 5 more
- hsk1 (Dbf4(Dfp1)-dependent protein kinase Hsk1): hsk1-K130S (amino_acid_mutation, Not assayed or wild type, Enzyme assay data) PMID:11402029
